P03126
Homo sapiens, Harmonizome dataset Virus MINT Protein-Viral Protein Interactions

viral protein derived from Human papillomavirus type 16 (Virus MINT)

Set type: viral protein
Association: protein-viral protein associations from curated protein interaction studies
Measurement: association by literature curation

Genes (26):
- BAK1 (BCL2 antagonist/killer 1)
- BRCA1 (BRCA1 DNA repair associated)
- CREBBP (CREB binding lysine acetyltransferase)
- DLG1 (discs large MAGUK scaffold protein 1)
- EP300 (EP300 lysine acetyltransferase)
- FADD (Fas associated via death domain)
- FBLN1 (fibulin 1)
- GPS2 (G protein pathway suppressor 2)
- IRF3 (interferon regulatory factor 3)
- KPNA2 (karyopherin subunit alpha 2)
- KPNB1 (karyopherin subunit beta 1)
- MAGI1 (membrane associated guanylate kinase, WW and PDZ domain containing 1)
- MCM7 (minichromosome maintenance complex component 7)
- MYC (MYC proto-oncogene, bHLH transcription factor)
- RCN2 (reticulocalbin 2)
- SCRIB (scribble planar cell polarity protein)
- SERTAD1 (SERTA domain containing 1)
- SIPA1L1 (signal induced proliferation associated 1 like 1)
- TAX1BP3 (Tax1 binding protein 3)
- TNFRSF1A (TNF receptor superfamily member 1A)
- TNPO1 (transportin 1)
- TP53 (tumor protein p53)
- TP73 (tumor protein p73)
- TSC2 (TSC complex subunit 2)
- UBE3A (ubiquitin protein ligase E3A)
- XRCC1 (X-ray repair cross complementing 1)
